Gene set: GOMF_CARBOHYDRATE_DERIVATIVE_BINDING
Species: Homo sapiens
Database: MSigDB 2026.2.Hs, GO molecular function
Description: carbohydrate derivative binding
Exact source: GO:0097367

Members (1849):
RANBP17, SGK1, CLN6, MDN1, WNK1, RERGL, MYH1, TREM2, EIF4A2, GSPT1, RAB7B, EIF5B, LAMA1, MCM6, JAK3, CHUK, DHX57, COL5A1, MAP3K5, SPHK1, ADAMTS15, RHOA, GIMAP5, NELL1, DNAH7,
IGHM, MCM3, FST, DCLK2, RAB6C, GSK3B, RSPO3, MYH6, MYO1D, ERN2, AMHR2, CSNK1D, LMTK1, DNAH17, SHH, UCK2, MCMDC2, ARL13B, AK6, GMPS, LYSMD3, ATP13A2, NUBP1, ADIPOQ, GALK2,
CHD1, CLN3, PRKAG3, MX1, TPP1, DROSHA, CDK15, PFKL, RAB39A, AGAP3, CHD1L, HSD17B12, APLP1, MYO19, ANXA6, ATP1A4, DDX42, ATP11B, ARL8A, RAB37, CARS1, LPL, VIL1, AGRN, BMP2K,
MAP3K21, FGF14, CHRD, KSR1, MARS1, NEK4, TUBB6, MYLK2, EIF2AK4, HAO1, PSMC5, PRNP, AFG2A, SELE, MAPK12, ARL5A, MAP4K4, AXL, ARFIP2, TEX14, ARF5, HK3, KIF4B, ADGRG1, LIPI,
ULK3, ERCC6L, TESK2, TWF1, TRIO, MARK2, TNC, HYOU1, HSPA1B, SIK2, RAB3A, EIF4A3, DCTPP1, EEF1A2, ABCC11, TUBAL3, SMARCAL1, NOD2, GRK3, DCK, QARS1, GEM, KCNJ1, CDK1, RRAGA,
CNGB1, IKBKE, NELL2, PPCDC, POPDC2, STK11, SGK2, RAPGEF2, NUAK1, RAB14, RPS6KA2, SMC3, TDRD12, SNRK, AK7, CD14, SRPK3, EEFSEC, HPSE2, ATP1A2, ATAD3A, ATP6V1A, TRPM4, XRCC2, KARS1,
PAK3, MAPK6, MAP3K6, RHOJ, RABL2B, RHOH, KIF23, DARS2, CARNS1, AMBP, CCT2, HIPK1, CHI3L2, PDGFRB, ABCD3, ARL16, RHOBTB1, AGAP1, CCN3, ATP2B4, SRL, PTPA, CCDC80, DRC11L, LIPH,
PTPRF, TSSK4, RIMKLB, EVA1C, MCM9, CEL, ATP8B3, MARK1, DNAH9, CXCL10, ERCC6L2, EFL1, ABCA2, STK36, CSK, GBP5, ABCC9, FURIN, SPOCK2, RET, PI4K2A, RAN, PF4, ABCA12, TENM1,
RAB2A, RAB34, RAB40AL, GBP7, MAP2K1, RAB3D, ATP2A1, MPO, IPPK, PHKG2, ATP9B, SMOC2, LYN, MYH10, RAB8A, ATL1, GNAZ, POPDC3, MYO1B, DEFB136, MPPED2, TOR1A, KIF16B, ATP13A3, ABCA6,
DHX36, CDK2, ACOT12, RHOV, MAPKAPK5, ATP9A, RAB38, KIT, PIGU, KIF26B, CHID1, TNXB, DAPK3, NADSYN1, ATP8B2, FCSK, DHX58, BMX, MTPAP, CRACR2A, KRAS, TOP2A, RFC2, NEK3, BPI,
TUBB2B, POLR3B, SBK1, DMPK, DDR2, DNAJC27, CLIP3, MTRR, CSF1R, PSMC1, MTREX, MAPK10, GALK1, MAP3K2, ULK1, KIF18B, TDG, RRM1, MYH15, RAD51D, PAPSS2, CPS1, FER, RAD54B, MAG,
TRNT1, GFRA2, EEF2, GCKR, RAB22A, ABCA5, STYK1, PRKX, CAD, MSH4, RAF1, PRKCD, CLEC3B, COLQ, CAMK2B, TWF2, LGALS9C, DYNC2H1, DNAH11, RASL10B, RUNX3, CDK11A, DIRAS2, ACLY, BLK,
DEFB114, ATAD5, RAB7A, RAB33B, UHMK1, GPAA1, UST, TUBA4A, RUNX1, RHOB, COMP, SMC1A, CDK19, NEK9, AAK1, ATP2B1, PMVK, TUBB1, SPEG, ATP6V1B2, PRPS2, NAT10, ABCD1, INSRR, DDX21,
TTK, RAB28, MARS2, PARP9, SULT1C3, RAB6B, ANKK1, LPAR1, ITGA2, ATP8A2, GNAL, LGR6, TYW1B, KIF24, PGLYRP1, ABCC6, IRAK4, LSG1, ITM2C, ARL5C, CEACAM5, APOA5, GIMAP8, P2RX4, STK3,
XRCC3, HIPK2, DEFB118, RAB2B, SRPRA, NLRP6, VWA8, DNM1L, MYH11, HFM1, MCCC1, LARS2, PEX6, HS3ST5, ABCC1, CAMK2D, PDIK1L, PDE11A, TRPM6, EPHA2, HSPH1, MVK, PSMC3, ACACA, RRAGD,
FBLN7, UCP2, SERPINA5, NINJ1, ARF6, MAPK8, SARS2, TRAP1, CNGA3, CCT8, TUBB4B, RAPGEF3, MYH13, FLT4, BCKDK, MCM7, CCN1, PFKFB3, DDX27, DDX28, RECQL4, SIGLEC11, HNRNPU, ADAMTS1, ACTC1,
MAPK9, ATP2C1, NEK5, PSMC4, ATP8A1, PLEKHA8, RIPK4, IARS2, MX2, PAK6, DDX1, RIPK1, VTN, PNCK, VRK2, SWAP70, ILK, PAPOLA, PRKAR2A, AARSD1, FRK, MERTK, BRSK1, PKDCC, ACTN4,
STK32C, STRADB, RAB40C, CLEC4G, STARD9, N4BP2, DARS1, RAB27B, ABL2, ASCC3, GTPBP8, RAB25, SEPTIN7, DDX47, TNNI3K, COL5A3, ATP2A2, HSPE1, BMS1, MAP2K4, ABCF3, EGFR, CDK17, SAMHD1, SMARCA1,
CDK5, NDNF, PCK2, RAB42, DDX3X, CHTF18, CAMKK1, ABCA3, HK1, VCP, KIF2B, LMTK2, ATP12A, DDX24, BMPR2, HSP90AB1, GSS, SIK1, ABCG2, CNGB3, KIF25, CDK13, RHOT2, HPF1, CAMKV,
DHX37, KIF13B, GIMD1, VARS1, EFEMP2, LGALS9B, MYO1H, KHK, CLK4, NRBP1, TUBB2A, DDX5, SEPTIN1, PDXK, ABCD4, AK3, EIF2S3B, NOD1, TTN, EPRS1, PLA2G2D, AOC1, TAOK2, TUBE1, LANCL2,
DSTYK, SLIT1, BBS12, CDK20, PDE4B, CENPE, UCP1, CAMK1G, MAK, PTAFR, ADA2, RFC4, RPS6KA1, ATP8B4, SLC22A5, RAB29, NDUFV1, RRAGB, SELP, ATP1A1, P2RX5, ZG16, PTPRS, FGFR2, SEPTIN8,
KIF27, NEK1, ENG, TARS3, RPS6KA3, PTK2B, ARF4, TOR1B, CAMK1, VIT, MAP3K19, ABCC10, P2RX3, ZAP70, ZRANB2, GSPT2, RAB11B, THBS2, DNAH1, ALK, ME1, RARS2, FICD, JAK2, DDX4,
MAST3, NDOR1, NEK7, LTBP4, DMBT1, ARL3, NRK, ARL5B, ATP11A, PKMYT1, ORC1, TSSK6, HCN1, PANK4, RARS1, TRPM7, PLK2, POR, VRK1, ULK2, ABCB5, HSPA4, SEPTIN12, SLIT3, PRPS1L1,
CXCL13, ACVR1C, EPHA10, PGK1, ABCC4, SYK, EHD3, SUCLA2, RABL6, BSPH1, MYO18B, MAPK1, PRKG2, CSNK1G1, TBK1, SUCLG2, RPS6KA6, MYH7B, DDX54, HSP90AB4P, UCK1, EPHB2, RAD51B, ATAD3C, PSMC6,
TGM2, HKDC1, SLK, TUBB4A, EIF2S3, NEK10, DRG1, ARL9, ULBP2, DHX38, TUBB8B, FANCM, LPA, INSR, GCLC, DDX3Y, SFRP1, DNAJA1, RAB26, ARL6, STK32A, KIF1B, NVL, KIF5C, OARD1,
CDK11B, PRKCG, RND1, MCM8, NTRK2, ARL17B, TLK2, POLR2B, TLK1, NLRP3, GCK, ARL13A, FGFR4, CTSS, SRMS, BPIFC, SLIT2, HSP90AB3P, RIT2, PCSK6, ARL4C, ATP10A, MAPK4, AK5, RPS6KA5,
KIF6, RAC1, RAB36, MYO3A, PRP4K, RAPGEF4, NME3, SELL, ARL14, ROS1, CTSB, ACVR1B, STK16, RUVBL2, RAP1A, DHX29, ERBB2, ARL4D, IRAK3, MAP3K7, GRK5, SRC, LARS1, MYO5B, RAB5B,
HABP2, EPDR1, CCT6B, IRAK2, GNAI2, FIBCD1, LAMB1, LCK, NME7, YTHDC2, ACSS2, FARS2, MLH1, SYN2, DAPK2, GLUD2, RHOC, GNL3L, CCT3, MORC2, FGR, TDRD9, PRKCZ, REG4, RAB1A,
RHOBTB3, ABCB8, DHX40, CAMK2A, STK40, EGFLAM, PPIP5K1, UCKL1, ATP13A4, NOS2, AIFM1, APOE, TUBG1, NID1, STKLD1, RABL2A, TOR2A, PRKAR1B, CAMKK2, PKN1, CCT6A, RIMKLA, ATAD3B, MARK4, NTRK1,
LBP, ATP6V1B1, TUBA8, RND3, MAST1, CDK8, PPP5C, EPHB3, NLRC4, PTK6, RFC5, SGK3, CSNK1G2, CASP4, EIF4G1, LPAR4, BRAF, APLP2, VARS2, DIRAS3, MAPK15, NUBP2, KIFC2, ZRANB3, MLH3,
FGFBP1, COL25A1, TIE1, EHD2, MYO5C, PPT1, FGF1, LRRK2, ARFRP1, HCK, MYH4, FGFR1, CFTR, FLT3, NEK11, RASL11A, POLR1B, KNG1, TRPV1, RAB40A, NPR1, BBS10, MAP2K2, PRKD3, DNAJA2,
PRKD2, RIOK1, NTRK3, PRPS1, RIOK3, LIMK2, NOL9, GFM2, RAC3, ATP5F1D, DDX41, ACVR1, RHOD, DNM3, WEE2, ARL4A, IDE, SHPRH, CARS2, TRIT1, HUNK, PRKACG, RRAGC, CCN6, LIG4,
CDK4, RAB6D, MAP4K3, WNK2, CLPB, GRK2, HSPA7, SRCAP, ADGRE2, CTBS, MAP2K7, DYNC1H1, FGF12, KIF3A, MRAS, ABCC3, SAR1B, CDC123, CHD4, MYO1C, FCN1, DDX55, GIMAP1, ATP13A1, PNPLA3,
STK39, ERBB3, FN1, MTIF2, MYH7, DYRK2, RASL12, RHOT1, MET, MYO1A, SIGLEC5, SMC1B, GET3, TTBK1, EPHB6, ACSS1, KIF14, MOS, TYW1, PLK5, DDR1, MUSK, GBP1, PNKP, MOV10L1,
PDPK1, NAV3, YARS2, DAPK1, GVINP1, DDX56, NKIRAS1, DHX8, SRP54, CDK6, STRADA, OLA1, SIK3, ABCB11, KCNJ8, RASL10A, MAP3K3, P2RX6, ATP2B2, ACVR2B, DNAJA3, VCAN, KIF2C, ZG16B, ZNF146,
TEK, RIT1, MAPK11, DGKZ, DPYSL3, ATL2, CCT7, RAD54L2, HRAS, PSAP, DHX34, DHX33, SMARCAD1, MSH6, FES, ITPK1, ABCB4, HIPK3, HBS1L, AK4, TGFBR3, TLR4, SRPRB, ATP7B, RAB3C,
EPB42, PTCH1, BMP7, RASD2, CAMK1D, CDKL4, AFG2B, CCT8L1P, TK2, RAD51, WEE1, RAC2, ATRX, IYD, CHEK2, DPEP1, MYO1F, PRKAG1, GFPT2, NUAK2, NRBP2, RAB19, NRAS, SCARB1, RAB41,
GNAT2, HSPA13, STING1, CTSK, NME1, SMARCA5, DUT, ERCC2, STK4, SEPTIN5, RAB10, ABCC8, PNP, HELQ, RAB21, KIF5B, PLK1, GNAT3, SEPHS2, CD1C, PGK2, GLUD1, LATS1, FGF10, ATP7A,
DNM1P34, EFTUD2, HSPA9, CDC42BPG, GRK4, CXCL8, MYH2, FBP1, DYRK3, RNF112, IL2, PMS1, ARF3, ANG, PRKCH, MAT1A, KIF3C, MFHAS1, SIGLEC16, PIP4K2B, AURKA, CTSL, RAB23, RAB24, OPA1,
GUCY2C, RAB6A, TNIK, PRKCB, IGF1R, ABCF1, ABCG5, MYO10, YES1, GMPPB, CD200R1, AK8, MSH2, IRAK1, RIPK3, AKT2, ABCG8, DYRK1B, MAST2, SCYL1, EPHB1, HSPA2, TGFBR3L, CMPK1, PDE5A,
EPHA8, ABCB1, THG1L, TUFM, MAP3K14, RIOK2, MYO7A, ATAD1, VPS4B, SLC12A4, DYNC1LI1, KSR2, STK25, ABCB9, PRKG1, CNGA4, ALPK1, MIEF1, LATS2, DDX31, ALPK3, HSP90B2P, RASEF, CHD9, ATP5F1B,
GNA15, HSPA4L, PRELP, WRN, C8orf44-SGK3, AARS2, POMK, MYO6, GLTP, IRGC, DDX60L, TUBA4B, ABCA13, PANK2, MAP2K3, ROR2, SEPTIN10, RASD1, NAIP, TMEM184A, ATP10B, HPSE, ALDH18A1, PRKAA1, BMPR1B,
TNK1, PRKCE, PBK, P2RY1, JAK1, CDK9, IMPG1, MYLK3, KIF22, UBA2, ADSS2, CIITA, CD22, DDX19A, RAB15, COQ8A, COL2A1, CHD8, CNNM2, GRK1, ST8SIA3, KIF9, FARSA, TK1, HSPD1,
MTHFS, TUBA3D, PRKD1, ITM2B, GIMAP4, NT5C2, PLK3, RRAS, HAO2, POSTN, NKIRAS2, FIGNL2, AFG3L2, DEFB106A, VRK3, MSH5, RAB4A, IGHMBP2, SULT2A1, ARL1, SMC4, ABCA8, RAB1B, CDK14, TP53RK,
MCM5, MYO1G, HACL1, ROCK2, COASY, NPR2, SBK2, KIF2A, ADSS1, RAB18, SLC19A1, RSKR, PPIA, CASK, RAB32, EIF2B2, RAB12, EPHA1, POLQ, ATP13A5, TOR3A, NEK8, CDKL3, NOS1, THBS4,
RAB20, SEPHS1, DHX30, CCT5, EPHA7, KIF28P, THBS3, CTSG, TRIB3, NME2, PHKG1, TYRO3, DRC11, ABCA7, ATP2C2, GUCY2F, HRG, ABCB7, TPK1, MAP2K5, ST8SIA4, PAK4, APLF, DCLK1, SPAST,
SYN3, DNAJA4, DNAH5, THBS1, LGALS9, PTPRC, DHX9, CCT4, TCP1, RNASE7, DDX11L8, EPHA4, KIF18A, EXTL2, AKT3, CFAP45, BGN, GUF1, AFG1L, PAK5, MANF, AURKC, HK2, DYRK4, ARF1,
DNAH10, HLTF, TUBA3E, RNF146, HSPA5, TAOK3, PEX1, CHI3L1, MARK3, PSMC2, RTEL1, YME1L1, MAP3K1, PFKP, MYO9A, MYH3, SMCHD1, TGFBR2, PDK4, WNK3, STK17B, ATP10D, KALRN, MINK1, TRPM2,
SULT1A1, ACVRL1, ACVR2A, TSSK3, PASK, DDX53, PC, RND2, PDE6G, RRAD, ARL15, REM1, MAP3K10, H2BC11, GBP3, HELLS, MAP3K20, HSP90AA4P, CHIT1, STK31, ENPP1, MYO16, PIGT, MARCHF6-DT, LGALS2,
MAP3K15, RPS6KL1, RALB, STK32B, GNA14, HSP90AA5P, RICTOR, CFH, FCGR3B, GTPBP1, MTG2, SNRNP200, CDA, CHD6, EEF1A1, PYGL, LRPAP1, MAPKAPK3, GUK1, DNAH14, CILK1, TARS2, PAK1, NDUFA13, DDX23,
SEMA5A, PNPO, PIF1, PNPLA8, GNAI3, PGLYRP3, EIF4A1, TUBB3, ST8SIA2, HSP90AB2P, HSPA8, PTK2, OBSCN, GAL3ST4, GNL3, ADAMTSL5, DCAKD, CHST15, KIFC1, SCG5, GNL1, MCM4, PIM2, HARS1, SEPTIN9,
PMS2, FGFBP3, RAB9B, PARP2, PIM1, RAB1C, ACACB, AZU1, MATK, H1-1, ABL1, DALRD3, RAP2B, LONP2, TOR4A, ABCA9, MYLK, KATNA1, CCT8L2, IRGM, HSP90AA1, CHD2, RAB4B, NR4A1, CDC7,
BUB1, SIGLEC14, SIGLEC7, CRISPLD2, GBP6, RTN4RL1, PRKACB, ERCC6, ITK, DAG1, KATNAL1, TRIP13, GTPBP10, ABCF2, STK33, ZNF207, TYK2, MAP4K5, EIF2AK3, BLM, CHD7, LIMK1, OAS1, CDKL5, PRKCQ,
DDX25, CSNK1E, HELZ, TEC, CDK3, MMAA, ATP8B1, KCNJ11, MKKS, RAP1B, STK35, MAP3K13, TUBG2, REM2, GNAI1, CHORDC1, CXCL11, DNAH8, RAD51C, GAP43, ABCC2, MAT2A, DDX52, ERN1, NUBPL,
PPIP5K2, RAB43, PSKH1, ABCA10, DDX60, DUS2, GRK7, MCM2, RASL11B, SPON2, GSK3A, LTF, PGLYRP4, RAB11A, GIMAP6, SIGLEC6, TKFC, MYO9B, KIF12, ABCG4, COL13A1, LY96, BCS1L, P2RX7, KIF3B,
MASTL, AURKB, CAPRIN1, BMPR1A, GIMAP2, MAP3K9, PDE2A, GNAT1, GNAS, RABL3, DDX49, APOB, RHOQ, TUBB, PAK2, NRTN, DICER1, GCH1, DDX39A, KIF7, HARS2, DCLK3, DNHD1, RAB40B, CHST12,
CAMP, ACTA1, RIGI, KIF20B, PSKH2, HDGF, WRNIP1, FGFR3, TESK1, CSNK1G3, FYN, TRIL, FARSB, SMARCA2, MYO5A, RAB39B, DNM2, PDK3, CSNK1A1L, PIK3R4, RNASEL, MAP3K8, RAB33A, P2RX1, PDE10A,
IARS1, P2RX2, PGLYRP2, GLB1, PDE4D, RHEBL1, TTBK2, PKN3, PRKAR2B, ABCA1, TOP1, CDK18, RHOU, KIF21A, RTN4R, ATP11C, DEFB106B, DDX12P, KIF4A, DRG2, DDX20, CSNK2A2, GNAQ, MYO7B, GBP2,
PDE4A, DDX19B, MYO18A, CPLANE2, PIM3, HSPA1A, RECQL5, PANK1, ATAD2, KIF15, DDX18, NSF, DNAH3, OVGP1, RIPK2, TAOK1, CCN5, MYH14, RAD54L, PSMB4, RFC1, EHD4, DNAH6, TAP1, CDK10,
DDX43, PFKFB1, PRSS57, CDKL1, MTHFD1, FBH1, ARHGAP35, ITPR3, HSPA14, GPI, KDR, TSSK1B, MAPK7, PDK2, GREM2, UPF1, DDX59, PANK3, BTK, CCN2, STK17A, OXSR1, HIPK4, CLK2, MFN1,
EPYC, ABCE1, SRPK2, VPS4A, EARS2, SMOC1, TUBD1, DNAH12, MST1R, SEPTIN14, LRRK1, ARL11, CDC42, PSMA1, RYR1, KIF21B, MAP3K12, MSH3, TTF2, LIG3, RALA, EPHA5, GAL3ST3, CLK1, DNM1,
GFPT1, CNBD2, MYO15A, LTK, FCN2, TSSK2, F2, HSPA1L, TUBA1A, PRIM1, SCYL3, RPS6KC1, EIF2AK1, BMP4, CSNK2A3, ABCD2, EPHA3, MAP4K1, SEPTIN3, TLR2, DEFB119, CDKL2, PCK1, DDX39B, CCN4,
MOK, EEF2K, YARS1, RAB27A, MTHFD1L, ELANE, CDK16, MDK, NLK, PLK4, MYO1E, DDX50, RSPO2, LMTK3, SPO11, DCN, SAR1A, PDCD5, IKBKB, CNGA1, COL23A1, PRKCI, MAP3K11, MACROH2A1, RAB13,
MAST4, URGCP, AGAP2, PODXL2, DMC1, POPDC1, TOP2B, RUNX2, NLRP1, RAB30, PCOLCE, ATP2B3, FBN1, DHX15, SMC2, CLK3, ADAMTS5, DDX11, MAP2K6, FLT1, AK2, OAS3, ATP1A3, GUCY2D, TUBB8,
SEPTIN4, NARS1, PFKM, PDGFRA, PRKCA, EIF2AK2, DNAH2, KIF13A, STK26, CNGA2, BRSK2, TNFRSF11B, SEPTIN11, CLPX, MYH9, RAP2A, RHOBTB2, ECM2, STK38L, PCOLCE2, CHEK1, LGALS4, LONP1, SUPV3L1, MAP4K2,
GFM1, FGF20, ATAD2B, PRKACA, RAB8B, BRIP1, SBK3, RAB3B, CD33, MKNK2, ARHGEF5, CDC42BPB, DDX10, RERG, KIF20A, ERAS, APRT, MAPK3, TREX1, CHD3, RUVBL1, TUBA1B, HSP90B1, PCCA, DGUOK,
INO80, GTPBP2, EEF1A1P5, TARS1, MFN2, LIG1, CLP1, GNL2, TAP2, KIF1A, ATL3, RPS6KA4, CLEC4E, HSP90AA2P, RAB5A, TNK2, CD200, DDX46, ABCB6, SEPTIN6, FKBP4, SRR, DYRK1A, AARS1, FGFRL1,
HMGB1, FIGNL1, PIGK, CD6, CHIA, ATP2A3, RHOF, ERAL1, XRCC1, SPG7, GNS, CDC42BPA, DIRAS1, TUBA3C, TWSG1, ADGRB1, FPGS, PKN2, ATP4A, STK10, NOS3, GIMAP7, HASPIN, EHD1, THY1,
RHOG, VEGFA, GTPBP3, SIGLEC9, MTG1, GTPBP4, RECQL, FSTL1, RRAS2, SCYL2, MAPK13, FIGN, JCHAIN, PFKFB2, IFIH1, KIF19, ARL2, PTN, GBP4, ASS1, DTYMK, GNA11, EPHB4, SIGLEC8, RAP1BL,
GTPBP6, RPS6KB2, STK24, OAS2, DHX16, LRP1, MLKL, RAB17, AKT1, PINK1, SRPK1, SDCBP, WNK4, NOA1, WARS2, ULK4, RNGTT, PDE6H, AK1, ERCC3, SIGLEC12, GZMK, PAFAH1B1, GPNMB, MKNK1,
PAN3, APAF1, CAMK4, RAB35, HSPA6, MYH8, GART, BPIFA2, TGFBR1, PRKAR1A, ABCG1, SERPINE2, MAPKAPK2, NEK2, GAK, PIKFYVE, APP, CSNK2A1, TWNK, MSTN, PRKAG2, REG3G, PAPSS1, ERBB4, RAB5C,
SYN1, ABCC12, ARL10, KIF11, RPS6KB1, KATNAL2, UBE4B, ABCB10, EP400, RAB44, MYO3B, TRIM23, GNAO1, RPL22, RAP2C, ALPK2, ABCA4, STK38, DDX51, RPL29, ARAF, PRKAA2, EPHA6, TUBA1C, KIF17,
RAB9A, CIT, ABCC5, SLC22A4, HBEGF, DDX6, RAB31, KIFC3, ARL8B, SARS1, SEPTIN2, SMARCA4, MAPK14, ROCK1, CSNK1A1, AAMP, MAP3K4, FCN3, MELK, KIF1C, DDX17, KIF5A, SKIC2, SIGLEC10, NIM1K,
IFT27, TXK, RNASE3, NARS2, AK9, KIF26A, MYLK4, GRK6, RHEB, BTAF1, NEK6, ATP5F1A, WARS1, PFKFB4, CAMK2G, IMPG2, ADORA1, GARS1, PARS2, CDK7, CDK12, RBKS, TBCK, CHD5
